Organism: Homo sapiens
Source: ChEA3 tissue library, hematopoietic
Content: genes co-expressed with the factor in samples of this tissue

Co-expressed genes (300):
RP4-753D5.3, GUSBP12, RP11-129G17.2, RP1-57E3.1, IGHVIII-11-1, RP13-313G19.2, HES5, RP11-347C18.4, EEF1B2P1, IGHV1OR16-3, RP11-27M5.1, AC023449.2, RP11-666O2.5, IGHV1-12, PABPC1P9, CDV3P1, C17orf78, LTO1P1, CTD-2182N23.1, CHRNG, ANP32AP1, RPS7P13, RP11-750I4.2, LA16C-2F2.5, GS1-21A4.2,
HR, RP11-420K14.6, AC009945.4, RP11-65N13.6, GDPD1, RP11-232L2.1, MYLKP1, BRI3BPP1, CIAO2AP2, DENND2A, HNRNPA1P50, CTD-2192J16.24, OR7E21P, ATPAF2, KCTD19, TMEM130, ZNF843, RP1-258N20.3, DRAXIN, RPP40, POM121L1P, MRPS31P5, ZNF793, RP11-91I11.1, OR7E126P,
PRSS27, SLC25A33, TCF23, TTLL13, RP11-231P20.2, TACC2, GLB1L3, GSTZ1, KIR3DX1, TINCR, TTYH1, RPLP0P2, ITIH5, RNF207, CTD-2554C21.2, CFAP74, TLL2, ADAM29, MOGAT3, HAMP, STMND1, PDE4C, KSR2, CHST6, STRA6,
SAMD5, HMGB1P39, C17orf75, HSPE1P3, IFT27, SFXN2, AC243945.1, DACT3, ZNF724, RNF5P1, SYNPO2L, KCNK3, LRRC36, CYP2B7P, MTND2P9, MTCO2P11, ACO1, CA5A, RIMS2, GGT6, NPFFR1, CTD-2192J16.15, RPL7P6, GAPDHP27, VSTM4,
FBXO27, TAC4, ZDHHC8BP, PRELP, LGI1, SLC44A3-AS1, SLC47A1, CLCN2, EEF1A1P22, ZNF333, PJVK, MAS1, ADAMTS4, RP1-278E11.3, FBXL8, TTC16, MOBP, RPS3AP6, LRRC74BNL, RPS3AP5, ARPIN, GALR1, SCN3B, PSMD10P2, CELA2A,
AC079250.1, WNT9B, RP11-382D8.5, TSPAN10, ARHGEF4, MED11, CCDC27, MYH7B, RP11-734J24.1, ZNF969P, XKR4, SLC7A14, FER1L4, LDHC, RP11-749H20.3, CCDC40, SH2D3A, SCRG1, RP1-296G17.3, ZNF713, RP11-111M22.2, AARD, AC136352.3, HCN1, PPIL1,
DNAL1, RP11-339B9.1, TFAP4, CTB-134H23.2, RP11-69L16.5, SYP, RP11-820K3.3, PLA2G4C, TMEM41A, IYD, TRIM73, PCDHB1, ATP6V0D2, RBM22P2, POPDC1, ASB18, PRR27, KIRREL3, RPS3AP26, CPT1C, RP11-355O1.7, SLC28A2, ZBTB8B, SIRT5, ONECUT3,
Z97634.3, PRKN, ZNF774, LINC00674, CTD-2026D20.3, SSTR2, MAPT, C3orf70, CA6, RP11-267J23.1, CHST5, SULT1A1, PLCD3, RP11-15G8.1, DHX33, IMMP1L, TPTE2P2, MIR9-1HG, PROSER3, MTFMT, ATCAY, IQANK1, LRTOMT, PLPP2, SLC52A1,
MDS2, RP11-529J17.5, AC005042.1, AC006499.9, AC007322.5, AC008622.1, AC008641.1, AC011380.1, AC012363.1, AC016734.1, AC018902.1, AC022210.1, AC026449.1, AC055866.1, AC069499.1, AC073130.2, AC091304.1, AC098784.1, AC104581.1, AC105009.1, AC126407.1, AL049872.1, AL138751.1, AL158839.1, AL356135.1,
AP001888.1, CR759815.1, CR847794.1, CT476828.15, CT476828.7, CT476828.8, CTD-2031P19.4, GU182354.5, GU182358.3, HCG19P, IGHD1-1, IGHD1-14, IGHD1-20, IGHD1-26, IGHD1-7, IGHD1OR15-1A, IGHD1OR15-1B, IGHD2-21, IGHD4-11, IGHD4-17, IGHD4-23, IGHD4-4, IGHD4OR15-4A, IGHD4OR15-4B, IGHD5-12,
IGHD5-18, IGHD5-24, IGHD5-5, IGHD5OR15-5A, IGHD5OR15-5B, IGHD6-13, IGHD6-19, IGHD6-25, IGHD6-6, IGHD7-27, IGHV1OR16-2, IGHVIII-22-2, KRT18P53, NMTRS-TGA3-1, RP1-66C13.2, RP11-145M9.2, RP11-157B13.10, RP11-23E10.5, RP11-324E6.8, RP11-395E19.5, RP11-432M8.4, RP11-435I10.6, RP11-467N20.8, RP11-552E4.4, RP6-166C19.17,
RP6-166C19.18, RP6-166C19.20, RP6-166C19.23, RPL41P5, TRBD1, TRDD1, TRDD2, TRDD3, TSPY16P, USP9YP22, USP9YP24, WI2-1043J20.1, FXYD6P3, RP11-627K11.5, GS1-388B5.8, RP11-17E15.1, AC087651.1, TSPY21P, IGHVII-62-1, RP11-483E23.12, RP11-536P16.11, CTB-147N14.7, CH17-184J24.5, AC087499.8, AC063956.1

Transcription factor: ZNF563 (zinc finger protein 563)
